GO term: pyrimidine nucleotide-sugar transmembrane transporter activity
Species: Candidozyma auris
Database: Gene Ontology annotations
Description: Enables the transfer of a pyrimidine nucleotide-sugar from one side of a membrane to the other. Pyrimidine nucleotide-sugars are pyrimidine nucleotides in glycosidic linkage with a monosaccharide or monosaccharide derivative.
Identifier: GO:0015165
Parent terms: is a nucleotide-sugar transmembrane transporter activity
Child terms with annotated genes: UDP-galactose transmembrane transporter activity (1)
Aspect: molecular function
Evidence codes: IEA electronic annotation

Genes annotated directly (1):
- B9J08_001804: enables, IEA

Further genes annotated to more specific terms (1):
- B9J08_004745
